# negative regulation of transcription by RNA polymerase II (part 3 of 3)

Organism: Mus musculus
Source: Gene Ontology annotations
Aspect: biological process
Evidence codes: IBA biological aspect of ancestor; IDA direct assay; IEA electronic annotation; IEP expression pattern; IGI genetic interaction; IMP mutant phenotype; IPI physical interaction; ISA sequence alignment; ISO sequence orthology; ISS sequence or structural similarity; NAS non-traceable author statement; TAS traceable author statement

Any process that stops, prevents, or reduces the frequency, rate or extent of transcription mediated by RNA polymerase II.

Genes annotated directly, continued:
- Hic1: involved in, IDA PMID:16269335; IEA; ISO
- Id3: acts upstream of or within, IGI with Bmal1 PMID:19217292; IGI with Clock PMID:19217292; IDA PMID:2000388 | involved in, IEA; IBA
- Hes1: acts upstream of or within, IDA PMID:11260262; IDA PMID:15870295; IMP (occurs in liver; has input Cdkn1b) PMID:15870295; IMP (occurs in brain; has input Cdkn1b) PMID:15870295; 6 more | involved in, IDA PMID:10851137; IMP (has input Cdkn1b; occurs in secondary heart field) PMID:19609448; IMP PMID:20122914; IDA PMID:21259317; 3 more
- Hnrnpab: acts upstream of or within, IGI with Ptgs2os (occurs in bone marrow macrophage) PMID:23907535
- Fgfr1: involved in, IMP PMID:20410112
- Zglp1: acts upstream of or within, IDA PMID:16982049 | involved in, IDA PMID:32054698
- Zfp92: involved in, IDA PMID:37155670
- Irf8: acts upstream of or within, IGI with Bcor PMID:25331958 | involved in, IMP PMID:32741026; ISS; IEA; ISO
- Satb1: acts upstream of or within, IDA PMID:15851481; ISO | involved in, IEA; ISO
- Gli2: acts upstream of or within, IGI with Gli1 PMID:16611981 | involved in, ISO
- Rbbp4: involved in, NAS PMID:22865885; NAS PMID:9651585
- Prrx1: involved in, IDA (has input Sp7) PMID:20683885; ISO; IEA
- Cux2: involved in, IDA PMID:15656993; IEA; ISO
- Tbx2: acts upstream of or within, IDA PMID:12023302; IDA PMID:15042700; IGI with Msx1 PMID:18285513; IGI with Msx2 PMID:18285513 | involved in, IDA PMID:11867218; IDA (has input Cdkn1a) PMID:18025091; IMP (has input Oca2) PMID:26971330; IMP (has input Frzb; occurs in lung mesenchyme; has input Shisa3; occurs in lung mesenchyme) PMID:27720610; 5 more
- Klf16: involved in, IDA PMID:11390978
- Vax2: acts upstream of or within, IGI with Vax1 (has input Pax6) PMID:15905411; IGI with Pax2 (has input Pax6) PMID:15905411 | involved in, IDA PMID:15905411
- Hif1an: acts upstream of, ISO
- Sin3a: acts upstream of or within, IGI with Hdac2 PMID:10431247; IGI with Rlim PMID:10431247; IGI with Mxd1 PMID:12649481; IGI with UniProtKB:Q05195 PMID:7889570 | involved in, NAS PMID:22865885; NAS PMID:9651585; IBA; IEA; 1 more
- Suv39h1: acts upstream of or within, ISO PMID:21402781
- Cdkn1c: acts upstream of or within, IGI with Nr4a2 PMID:14671317
- Sap130: involved in, NAS PMID:22865885; NAS PMID:9651585; IBA; ISO
- Sox14 (SRY (sex determining region Y)-box 14): involved in, ISS; IBA
- Sall4: acts upstream of or within, IGI with Tbx5 PMID:16380715
- Nkx2-5 (NK2 homeobox 5): acts upstream of or within, IDA PMID:12023302; IGI with Nsd2 (has input Pdgfra) PMID:19483677 | involved in, IDA PMID:16510504; ISO; IEA
- Atf4 (activating transcription factor 4): involved in, IMP PMID:12925279
- Bcl6: acts upstream of or within, IDA (has input Ighe) PMID:10490661; IDA (has input Il5) PMID:12097386; IDA (has input Il18) PMID:12817026; IDA (has input Prdm1) PMID:15240705; 9 more | involved in, IDA (has input Il5) PMID:12097386; IBA; ISO
- Ncoa2: acts upstream of or within, IDA PMID:8643509
- Smad3: acts upstream of or within, IDA PMID:11711431; IDA PMID:9702197 | involved in, ISO; IEA
- H1f2: acts upstream of or within, IGI with H1f3 PMID:22083958; IGI with H1f4 PMID:22083958
- Dnajb5: acts upstream of or within, IGI with Txnip (has input Nppa) PMID:18555775; IGI with Hdac4 (has input Nppa) PMID:18555775; IGI with Txn1 (has input Nppa) PMID:18555775
- Notch2: acts upstream of or within, IMP (occurs in eye) PMID:23676271
- Hdac2 (histone deacetylase 2): acts upstream of or within, IGI with Sin3a PMID:10431247; IGI with Rlim PMID:10431247 | involved in, IGI with Hdac1 PMID:21093383; NAS PMID:22865885; NAS PMID:9651585; ISO
- Rybp (RING1 and YY1 binding protein): acts upstream of or within, IDA PMID:10369680
- Rlim: acts upstream of or within, IGI with Lhx3 PMID:10431247; IGI with Sin3a PMID:10431247; IGI with Pitx1 PMID:10431247; IGI with Hdac2 PMID:10431247; 3 more
- Nkx6-2: acts upstream of or within, IDA PMID:8096811
- Tenm2: involved in, ISS
- Spdef (SAM pointed domain containing ets transcription factor): acts upstream of or within, IMP (occurs in goblet cell; occurs in small intestine epithelium; has input Mmp7) PMID:19549527; IMP (occurs in goblet cell; occurs in small intestine epithelium; has input Ang4) PMID:19549527; IMP (occurs in colon; has input Mmp7) PMID:19549527; IMP (occurs in colon; has input Ang4) PMID:19549527; 2 more | involved in, IEA; ISO
- Esrra: involved in, IDA (has input Spp1) PMID:18234909
- Nr2e1: acts upstream of or within, IMP PMID:10706625; IDA (has input Aqp4) PMID:14702088; IDA (has input Gfap) PMID:14702088; IDA (has input S100b) PMID:14702088; 2 more | involved in, IMP PMID:20123967; IBA
- Smarcc2: acts upstream of or within, IGI with Pax6 (occurs in retinal ganglion cell; negatively regulates transcription by RNA polymerase II) PMID:23643363
- Slfn1: acts upstream of or within, IDA (occurs in T cell) PMID:18373498
- Vax1: acts upstream of or within, IGI with Vax2 PMID:15905411; IGI with Pax2 PMID:15905411 | involved in, IDA PMID:15905411
- Lefty1: involved in, IDA PMID:9708732
- Nif3l1: involved in, IDA PMID:12522100
- Gata2: acts upstream of or within, IDA PMID:16082385 | involved in, IBA
- Purb: acts upstream of or within, IGI with Halr1 PMID:23723417 | involved in, IDA PMID:15282343; ISO
- Rarg: acts upstream of or within, IDA (has input Pou5f1) PMID:8152920 | involved in, IBA
- Lrrfip1 (leucine rich repeat (in FLII) interacting protein 1): involved in, IBA; ISO
- Zfp13: involved in, IDA (has input NCBI_Gene:360463) PMID:20231359; IEA; ISO
- Brms1l: involved in, NAS PMID:22865885; NAS PMID:9651585; IBA
- Nepn: acts upstream of or within, IDA PMID:16990280
- Per3: acts upstream of or within, IDA PMID:9989497 | involved in, IBA; IEA; ISO
- Fezf1: involved in, IMP PMID:20431123
- Prmt6: acts upstream of or within, IMP PMID:22904064
- Foxq1: involved in, IDA (has input Tagln) PMID:10896677
- Fhl2: involved in, IDA PMID:15509787; ISS; IBA; IEA; 1 more
- Glis2: acts upstream of or within, IDA (has input Gli1) PMID:17618285; IMP (occurs in metanephros) PMID:17618285 | involved in, IDA PMID:21127075; IBA
- Klf5: acts upstream of or within, IDA PMID:23266329
- Tcf7: involved in, IMP (has input Tert; occurs in embryonic stem cell) PMID:22723415
- Hmga1: acts upstream of or within, IGI with Pparg (has input Mmp9) PMID:22207709
- Nodal: acts upstream of or within, IDA (occurs in trophoblast cell; has input Itgam) PMID:11456449; IDA (occurs in trophoblast cell; has input Junb) PMID:11456449; IDA (occurs in trophoblast cell; has input Prl3d1) PMID:11456449
- Gm4924: acts upstream of or within, IDA PMID:16904636
- Macroh2a1: acts upstream of or within, IGI with Macroh2a2 PMID:25312643 | involved in, IBA; IEA; ISO
- Egr1: acts upstream of or within, IDA PMID:16033766
- Klf17: involved in, IDA PMID:19801974
- Zbtb7b: involved in, IMP PMID:22730529
- Zbtb42 (zinc finger and BTB domain containing 42): acts upstream of or within, IDA PMID:18262495 | involved in, IEA
- Tcf4: acts upstream of or within, IDA (has input Nkx2-2) PMID:16950124
- Tmprss6: involved in, IMP (occurs in liver; has input Tfrc) PMID:25860887
- Hdac4: acts upstream of or within, IGI with Runx2 PMID:15537544; IGI with Myocd PMID:15601857; IGI with Tgfb1 (has input Bglap) PMID:15990875; IGI with Mef2c (has input Col10a1) PMID:17336904; 2 more | involved in, IEA; ISO
- Bcor: acts upstream of or within, IDA PMID:12776190; IGI with Irf8 PMID:25331958 | involved in, IBA; IEA; ISO
- Tbx15: involved in, IDA PMID:17584735
- Bmp6: involved in, IMP (occurs in duodenum; has input Cybrd1; occurs in duodenum; has input Slc11a2; occurs in duodenum) PMID:19252488
- Ptpn2: acts upstream of or within, IPI with Fam220a (has input Stat3) PMID:26026268
- Fgfr3 (fibroblast growth factor receptor 3): acts upstream of or within, IMP (occurs in cartilage; has input Bmp4) PMID:9811582; IMP (occurs in cartilage; has input Ihh) PMID:9811582; IMP (occurs in cartilage; has input Pth1r) PMID:9811582; IMP (occurs in epiphyseal plate; has input Bmp4) PMID:9811582; 2 more
- Myocd: acts upstream of or within, IGI with Hdac5 PMID:15601857; IGI with Hdac4 PMID:15601857; IGI with Hdac5 PMID:17940050; IGI with Myod1 PMID:17940050
- Pias3: acts upstream of or within, IDA (has input Nfatc1) PMID:17442941; IDA (has input Mitf) PMID:17442941; IDA (has input Fos) PMID:17442941 | involved in, IBA
- Foxp2: acts upstream of or within, IDA PMID:14701752; IDA PMID:17428829 | involved in, IMP (has input Scgb1a1) PMID:14701752
- Ube2i: involved in, IMP PMID:16127449; IEA; ISO
- Tnf: acts upstream of or within, IDA PMID:9305915; ISO PMID:1618860 | involved in, IDA (has input Npnt; has input Alpl) PMID:21689636; IEA; ISO
- Tbx6: involved in, IDA PMID:22164283
- Hcls1: involved in, IMP PMID:23001182
- Ins2: acts upstream of or within, IDA (has input G6pc1) PMID:9689059
- Mlxipl (MLX interacting protein-like): acts upstream of or within, IDA PMID:11230181
- Nck1: involved in, IGI with Nck2 (has input Ppp1r15a; part of response to endoplasmic reticulum stress; has input Hsp90b1; part of response to endoplasmic reticulum stress) PMID:16835242; IEA; ISO
- Ctnnb1: acts upstream of or within, IDA (has input Foxa2) PMID:16040629 | involved in, IDA PMID:10898789
- T: involved in, IDA PMID:22164283
- Smarca4: acts upstream of or within, IMP PMID:18267097; IMP PMID:23319608
- Ing1: involved in, NAS PMID:22865885; NAS PMID:9651585
- Ctcf: acts upstream of or within, IMP (has input Sfrp1; has input Fas) PMID:24105743 | involved in, IMP PMID:34856126; IEA; ISO
- Snai1: acts upstream of or within, IDA PMID:9676199 | involved in, IMP PMID:10655586; IMP PMID:12832491; IDA (has input NCBI_Gene:25412) PMID:12917416; IEA; 1 more
- Nsd1: involved in, IDA PMID:9628876
- Tle1: acts upstream of or within, IDA PMID:12359720; IDA PMID:15528197
- Sox11: involved in, IDA PMID:19808959; IBA; IEA; ISO
- Pax5: acts upstream of or within, IDA (has input Csf1r) PMID:15258579; IDA (has input Notch1) PMID:15258579; IMP (has input Flt3) PMID:16618805
- Prdm5: acts upstream of or within, ISO | involved in, IEA; ISO
- Id1: acts upstream of or within, IDA PMID:12498716; IGI with Bmal1 PMID:19217292; IGI with Clock PMID:19217292 | involved in, IEA; IBA; ISO
- Hba-x: acts upstream of or within, IMP (occurs in erythroid progenitor cell; has input Gata2) PMID:7926723; IMP (occurs in erythroid progenitor cell; has input Myb) PMID:7926723; IMP (occurs in erythrocyte; has input Gata2) PMID:7926723; IMP (occurs in erythrocyte; has input Myb) PMID:7926723
- Nfx1: acts upstream of or within, IDA PMID:12047746 | involved in, IBA; IEA; ISO
- Satb2: acts upstream of or within, IMP (occurs in osteoblast; has input Hoxa2) PMID:16751105
- Zfp608: involved in, IDA PMID:23076336
- Lmo1 (LIM domain only 1): acts upstream of or within, IGI with Tal1 PMID:10373552; IGI with Tcf3 PMID:10373552
- Tgfb1: acts upstream of or within, IDA (has input Afp) PMID:15657445; IGI with Hdac5 (has input Bglap) PMID:15990875; IGI with Hdac4 (has input Bglap) PMID:15990875; IGI with Runx2 PMID:15990875; 3 more
- Foxc2: involved in, IDA PMID:18579532
- Hbb-y (hemoglobin Y, beta-like embryonic chain): acts upstream of or within, IGI with Hbb-bh1 PMID:17077320; IMP (has input Hbb-bh0) PMID:17077320
- Dmap1: acts upstream of or within, IDA PMID:10888872 | involved in, ISS; IBA; IEA; ISO
- Nrarp: acts upstream of or within, IGI with Rbpj PMID:12794108; IGI with Notch1 PMID:12794108
- Efna1: involved in, IMP PMID:20960543
- Ehmt2: acts upstream of or within, IMP (has input Gh) PMID:17392792; IMP (has input Sqstm1) PMID:23918802; IMP (has input Wipi1) PMID:23918802; IMP (has input Map1lc3b) PMID:23918802; 6 more | involved in, IBA
- Zfp746 (zinc finger protein 746): involved in, IDA (has input Ppargc1a) PMID:21376232; IBA; IEA; ISO
- Fbln5: involved in, IMP PMID:17607303
- Jarid2: acts upstream of or within, IGI with Rb1 (occurs in cardiac muscle cell; occurs in heart; has input Ccnd1) PMID:15870077; IGI with Rb1 (occurs in cardiac muscle cell; occurs in heart; has input Ccnd2) PMID:15870077 | involved in, IDA PMID:12890668
- Nfe2l3: involved in, IDA (has input NCBI_Gene:1728) PMID:15385560
- Zbtb14: involved in, IDA (has input Myc) PMID:8367294; IBA
- Sox1 (SRY (sex determining region Y)-box 1): involved in, IMP PMID:15110721; IBA
- Zbtb20: acts upstream of or within, IMP (occurs in liver; has input Afp) PMID:18669658 | involved in, IBA
- Eomes: involved in, IDA PMID:22164283
- Sin3b: involved in, NAS PMID:9651585; IBA
- Zeb2: involved in, IMP (has input Zeb1) PMID:24769727; IEA; ISO
- Prdm13: acts upstream of or within, IDA (has input Tlx3) PMID:23639443; IDA (has input Tlx1) PMID:23639443; IGI with Ascl1 PMID:23639443
- Zfp932: involved in, IDA PMID:21177534; IDA PMID:22391310; IEA
- Helt: acts upstream of or within, IDA PMID:14764602 | involved in, IBA
- Notch3 (notch 3): acts upstream of or within, IMP PMID:23117660

Genes annotated directly: involved in, ISS; ISO (17):
- C1qbp (complement component 1, q subcomponent binding protein)
- Cpeb3 (cytoplasmic polyadenylation element binding protein 3)
- Crebrf (CREB3 regulatory factor)
- Ddx5 (DEAD box helicase 5)
- Hcfc1 (host cell factor C1)
- Hcfc2 (host cell factor C2)
- Hmga2 (high mobility group AT-hook 2)
- Hspa1a (heat shock protein family A (Hsp70) member 1A)
- Kdm2a (lysine (K)-specific demethylase 2A)
- Maz (MYC-associated zinc finger protein (purine-binding transcription factor))
- Parp1 (poly (ADP-ribose) polymerase family, member 1)
- Pde2a (phosphodiesterase 2A, cGMP-stimulated)
- Plk3 (polo like kinase 3)
- Snw1 (SNW domain containing 1)
- Tpr (translocated promoter region, nuclear basket protein)
- Trps1 (transcriptional repressor GATA binding 1)
- Xbp1 (X-box binding protein 1)

Genes annotated directly: involved in, IEA; ISO (133):
Ace2, Acvr2b, Anxa4, Ar, Arid5a, Arid5b, Ascl1, Batf3, Calr, Cggbp1, Chd3, Cited2, Cnbp, Creb1, Crem, Cry2, Crym, Deaf1, Dlg1, Dlx4, Dnmt3a, Dr1, Dusp26, E2f1, E2f6,
E4f1, Edn1, Elane, Elk3, En1, Epo, Esr1, Ets2, Etv6, Ezr, Fbp1, Flywch1, Frk, Fst, Fzd6, Gadd45a, Gm15446, Gtf2ird1, H1f5, Hdac10, Hmgb1, Hmgb2, Hoxb13, Hoxd9, Ikzf5,
Il33, Irf2bpl, Irx1, Irx2, Jun, Jund, Kat2b, Keap1, Klf11, Klf2, Klf4, Klf8, Mad2l2, Mafk, Map3k10, Max, Mbip, Mcph1, Mdm2, Mitf, Mnt, Morc3, Mxd1, Myb, Mzf1,
Nacc2, Neurog3, Nfil3, Nipbl, Nkx6-3, Nr3c1, Nr4a2, Otp, Ovol2, Parp9, Phf6, Prdm2, Prdm6, Prkn, Ptch1, Ptprc, Ranbp2, Rpl23, Rps14, Sdcbp, Sdr16c5, Sfpq, Sfrp4, Sgf29, Smad7,
Sox13, Sox18, Src, Srebf2, Supt4a, Supt5, Tada3, Taf7, Taf9b, Tbx21, Tfap2b, Thap1, Thap7, Tle5, Traf6, Trib3, Trim37, Vegfa, Vsx2, Wdr5, Wwc1, Wwc2, Yeats2, Zbtb4, Zbtb5,
Zbtb8a, Zc3h12a, Zfp219, Zfp281, Zfp523, Zfp536, Zfp692, Zfp750

Genes annotated directly: involved in, ISO (84):
- Hif1a (hypoxia inducible factor 1, alpha subunit)
- Ankrd1 (ankyrin repeat domain 1)
- Mapk10 (mitogen-activated protein kinase 10)
- Zfp386 (zinc finger protein 386 (Kruppel-like))
- Pou3f1 (POU domain, class 3, transcription factor 1)
- Nfe2l1 (nuclear factor, erythroid derived 2,-like 1)
- Atf2 (activating transcription factor 2)
- Kat2a (K(lysine) acetyltransferase 2A)
- Ctnnd1 (catenin delta 1)
- Bin1 (bridging integrator 1)
- Rfc1 (replication factor C (activator 1) 1)
- App (amyloid beta precursor protein)
- Il1b (interleukin 1 beta)
- Muc1 (mucin 1, transmembrane)
- Pitx2 (paired-like homeodomain transcription factor 2)
- Zfp174 (zinc finger protein 174)
- Apbb2 (amyloid beta precursor protein binding family B member 2)
- Hivep1 (human immunodeficiency virus type I enhancer binding protein 1)
- Kat14 (lysine acetyltransferase 14)
- Gm6871 (predicted gene 6871)
- Hbp1 (high mobility group box transcription factor 1)
- Tcp10a (t-complex protein 10a)
- St18 (suppression of tumorigenicity 18)
- Eno1 (enolase 1, alpha non-neuron)
- Zbtb16 (zinc finger and BTB domain containing 16)
- Epas1 (endothelial PAS domain protein 1)
- Csprs (component of Sp100-rs)
- Hdgf (heparin binding growth factor)
- Met (met proto-oncogene, receptor tyrosine kinase)
- Il4 (interleukin 4)
- Eng (endoglin)
- Akirin2 (akirin 2)
- Cbx7 (chromobox 7)
- Sp100 (nuclear antigen Sp100)
- Tcp10c (t-complex protein 10c)
- Aebp1 (AE binding protein 1)
- Esr2 (estrogen receptor 2 (beta))
- Supt4b (SPT4B, DSIF elongation factor subunit)
- Zbtb21 (zinc finger and BTB domain containing 21)
- Apbb1 (amyloid beta precursor protein binding family B member 1)
- Tbx22 (T-box 22)
- Rorc (RAR-related orphan receptor gamma)
- Esx1 (extraembryonic, spermatogenesis, homeobox 1)
- Mapk15 (mitogen-activated protein kinase 15)
- Ciita (class II transactivator)
- Zfp683 (zinc finger protein 683)
- Rpl10 (ribosomal protein L10)
- Usp3 (ubiquitin specific peptidase 3)
- Daxx (Fas death domain-associated protein)
- Nr2c2 (nuclear receptor subfamily 2, group C, member 2)
- Sp2 (Sp2 transcription factor)
- Pou6f1 (POU domain, class 6, transcription factor 1)
- Tcp10b (t-complex protein 10b)
- Spen (spen family transcription repressor)
- Hmbox1 (homeobox containing 1)
- Drd3 (dopamine receptor D3)
- Notch4 (notch 4)
- Zfp239 (zinc finger protein 239)
- Ift172 (intraflagellar transport 172)
- Foxm1 (forkhead box M1)
- Zfp202 (zinc finger protein 202)
- Zfp382 (zinc finger protein 382)
- Ifng (interferon gamma)
- Mlx (MAX-like protein X)
- Coq7 (demethyl-Q 7)
- Ifi207 (interferon activated gene 207)
- Pole3 (polymerase (DNA directed), epsilon 3 (p17 subunit))
- Tcf3 (transcription factor 3)
- Strn3 (striatin, calmodulin binding protein 3)
- Nfib (nuclear factor I/B)
- Zfp217 (zinc finger protein 217)
- Dnaja3 (DnaJ heat shock protein family (Hsp40) member A3)
- Tcerg1 (transcription elongation regulator 1 (CA150))
- Zmynd8 (zinc finger, MYND-type containing 8)
- Cops2 (COP9 signalosome subunit 2)
- Tcfl5 (transcription factor-like 5 (basic helix-loop-helix))
- Atf7 (activating transcription factor 7)
- Apbb3 (amyloid beta precursor protein binding family B member 3)
- Sumo1 (small ubiquitin-like modifier 1)
- S100a1 (S100 calcium binding protein A1)
- Med25 (mediator complex subunit 25)
- Zbtb2 (zinc finger and BTB domain containing 2)
- Dab2 (disabled 2, mitogen-responsive phosphoprotein)
- Crebbp (CREB binding protein)

Genes annotated directly: involved in, IEA (43):
- Ascl4 (achaete-scute family bHLH transcription factor 4)
- Zfp800 (zinc finger protein 800)
- Zfp558 (zinc finger protein 558)
- Zfp1005 (zinc finger protein 1005)
- Zmym5 (zinc finger, MYM-type 5)
- Foxk1 (forkhead box K1)
- Zfp975 (zinc finger protein 975)
- Ovol3 (ovo like zinc finger 3)
- Isx (intestine specific homeobox)
- Zfp112 (zinc finger protein 112)
- B230307C23Rik (RIKEN cDNA B230307C23 gene)
- Sp3 (trans-acting transcription factor 3)
- Zfp955a (zinc finger protein 955A)
- Tfap2c (transcription factor AP-2, gamma)
- Gm17655 (predicted gene, 17655)
- Foxk2 (forkhead box K2)
- Nfatc3 (nuclear factor of activated T cells, cytoplasmic, calcineurin dependent 3)
- Zc3h6 (zinc finger CCCH type containing 6)
- Zc3h4 (zinc finger CCCH-type containing 4)
- Samd7 (sterile alpha motif domain containing 7)
- Zfp738 (zinc finger protein 738)
- Zfp512b (zinc finger protein 512B)
- Tfdp1 (transcription factor Dp 1)
- Etv5 (ets variant 5)
- Zfp354c (zinc finger protein 354C)
- Zfp182 (zinc finger protein 182)
- Chd8 (chromodomain helicase DNA binding protein 8)
- Zfp9 (zinc finger protein 9)
- Zfp273 (zinc finger protein 273)
- Zfp189 (zinc finger protein 189)
- Zfp955b (zinc finger protein 955B)
- Zfp729a (zinc finger protein 729a)
- Foxo1 (forkhead box O1)
- Foxr1 (forkhead box R1)
- Creb3l1 (cAMP responsive element binding protein 3-like 1)
- Zfp1007 (zinc finger protein 1007)
- Platr25 (pluripotency associated transcript 25)
- Zkscan3 (zinc finger with KRAB and SCAN domains 3)
- Zfp595 (zinc finger protein 595)
- Irx6 (Iroquois homeobox 6)
- Zfp329 (zinc finger protein 329)
- Zfp708 (zinc finger protein 708)
- Tfec (transcription factor EC)

Genes annotated directly: involved in, ISO; IEA (14):
Cdkn2a, Chd4, Dusp15, Hnf1a, Irx4, Map2k5, Nelfe, Nkx6-1, Sik1, Vhl, Wfs1, Xpo1, Zfp148, Zfp354a

Genes annotated directly: involved in, ISS; IEA; ISO (35):
Zhx1 Dab2ip Aurkb Zfp652 Smyd2 Mtdh Sars1 Amot Hnrnpu Yap1 Dcaf1 Sirt7 Sla2 Nop53 Loxl2 Zfp263 Cnot2 Psmd10 Ppid Plk1 Klf7 Hsf1 Nupr2 Mef2a Dact1
Fasl Fnip1 Cxxc5 Fnip2 Cbx5 Ccnd1 Mdm4 Elk4 Cnot1 Ep300

Genes annotated directly: involved in, IBA; IEA; ISO (9):
- Vdr (vitamin D (1,25-dihydroxyvitamin D3) receptor)
- Gata6 (GATA binding protein 6)
- Tgif2 (TGFB-induced factor homeobox 2)
- Cbx8 (chromobox 8)
- Tbl1xr1 (Tbl1x/y related 1)
- Cbx6 (chromobox 6)
- Zfp366 (zinc finger protein 366)
- Ppara (peroxisome proliferator activated receptor alpha)
- Sox4 (SRY (sex determining region Y)-box 4)

Genes annotated directly: acts upstream of or within, ISO (15):
- Alx1 (ALX homeobox 1)
- Ankrd2 (ankyrin repeat domain 2)
- Bptf (bromodomain PHD finger transcription factor)
- Btg2 (BTG anti-proliferation factor 2)
- Casp1 (caspase 1)
- Casp7 (caspase 7)
- Commd6 (COMM domain containing 6)
- Dusp22 (dual specificity phosphatase 22)
- Eid1 (EP300 interacting inhibitor of differentiation 1)
- Ifi27 (interferon, alpha-inducible protein 27)
- Ift54 (intraflagellar transport 54)
- Irf2bp2 (interferon regulatory factor 2 binding protein 2)
- Kdm5c (lysine demethylase 5C)
- Phf21a (PHD finger protein 21A)
- Zfp469 (zinc finger protein 469)

Genes annotated directly: involved in, IBA (72):
Zfp35, Zfp605, Skor1, Ripply1, Gm17067, Bcorl1, Zfp3, Nr1i3, Mageh1, Gata4, Gm21411, Nr1h5, Zbtb6, Sox21, Dnajb4, Mta3, Thra, Magea4, Magea6, Nr1i2, Mageb4, Magea1, 5730507C01Rik, Maged1, Mier1,
Zbtb49, Sox12, Zfp978, Zbtb12, Mbd1, Mier3, Zfp688, Ldb1, Magea8, Zbtb33, Sox3, Zbtb32, Dnmt3c, Ripply2, Sox8, Magel2, Gata5, Sox10, Lin37, Zfp993, Cabin1, Magea5, Mynn, Zbtb35, Zfp1006,
Zfp658, Patz1, Zbtb25, Pcgf1, Zbtb24, Mta1, Zbtb34, Insm2, Zfp473, Mageb2, Mbd3, Magea10, Mageb11, Mageb5b, Nsmce3, Ldb2, Zbtb45, Mageb18, Tbl1x, Mageb16, Magee1, Mier2

Genes annotated directly: involved in, ISS; IBA; IEA; ISO (7):
- Bend3 (BEN domain containing 3)
- Dnajb1 (DnaJ heat shock protein family (Hsp40) member B1)
- Insm1 (insulinoma-associated 1)
- Kank2 (KN motif and ankyrin repeat domains 2)
- Uri1 (URI1, prefoldin-like chaperone)
- Usp2 (ubiquitin specific peptidase 2)
- Zbtb1 (zinc finger and BTB domain containing 1)

Shown not to apply (1):
- Zfpm2 : acts upstream of or within, IDA PMID:17445768

Complexes and other annotated entities (7):
- Beta-catenin-ICAT complex: involved in, IDA PMID:10898789
- bZIP transcription factor complex, Cebpb-Ddit3: involved in, ISS
- Foxo3-Ywhaz complex: involved in, IDA PMID:21621563
- NKX2-5 homodimer complex: involved in, IDA PMID:16510504
- SIN3A histone deacetylase complex: involved in, NAS PMID:9651585
- SIN3A histone deacetylase complex, ES cell-specific variant: involved in, NAS PMID:22865885
- SIN3B histone deacetylase complex: involved in, NAS PMID:9651585

Further genes annotated to more specific terms (3):
Scaf4, Scaf8, Zfp451

Identifier: GO:0000122
Synonyms: down regulation of transcription from RNA polymerase II promoter; down-regulation of transcription from RNA polymerase II promoter; downregulation of transcription from RNA polymerase II promoter; inhibition of transcription from RNA polymerase II promoter; negative regulation of transcription from Pol II promoter; negative regulation of transcription from RNA polymerase II promoter
Parent terms: is a regulation of transcription by RNA polymerase II; is a negative regulation of DNA-templated transcription
Regulates: negatively regulates transcription by RNA polymerase II
Child terms with annotated genes: negative regulation of transcription initiation by RNA polymerase II (8); negative regulation of termination of RNA polymerase II transcription (2)
